GO term: FAD-AMP lyase (cyclizing) activity
Species: Rattus norvegicus
Database: Gene Ontology annotations
Description: Catalysis of the reaction: FAD = AMP + H+ + riboflavin cyclic-4',5'-phosphate.
Identifier: GO:0034012
Parent terms: is a cyclase activity; is a phosphorus-oxygen lyase activity
Aspect: molecular function
Evidence codes: IEA electronic annotation; ISO sequence orthology

Genes annotated directly (1):
- Tkfc (triokinase and FMN cyclase): enables, IEA; ISO
